Organism: Homo sapiens
Source: Harmonizome dataset HuBMAP ASCT+B Augmented with RNA-seq Coexpression
Set type: cell type
Association: gene-cell type associations from curated genetic association studies
Measurement: association by various assays and literature curation

Genes (9):
- ASCL2 (achaete-scute family bHLH transcription factor 2)
- CDH1 (cadherin 1)
- DCLK1 (doublecortin like kinase 1)
- ELF3 (E74 like ETS transcription factor 3)
- EPCAM (epithelial cell adhesion molecule)
- FXYD3 (FXYD domain containing ion transport regulator 3)
- POU2F3 (POU class 2 homeobox 3)
- TRPM5 (transient receptor potential cation channel subfamily M member 5)
- TSPAN1 (tetraspanin 1)

Gene set: Trachea_CT1_tuft cell
